# NCI-H295R_cell

Organism: Homo sapiens
Source: Enrichr library Jensen TISSUES
Set type: genes or proteins expressed in a tissue or cell type
Resource: http://tissues.jensenlab.org/

Genes (11):
PCNP HSD3B2 CYP19A1 RNU1-1 HMGA1 CYP21A2 CYP17A1 STAR CYP11B1 CYP11A1 CYP11B2
